Organism: Homo sapiens
Source: ChEA3 tissue library, ovary
Content: genes co-expressed with the factor in samples of this tissue

Co-expressed genes (300):
ZNF518A, EPC1, PHIP, ZNF292, RICTOR, ZNF33B, ZNF248, ZNF117, ZFP62, IRF2BP2, ZBTB44, PCMTD1, BIRC6, PCMTD2, ZNF770, ZNF680, ATF7IP, SFT2D2, ZNF91, ZNF148, AFTPH, CREB1, ZMYM4, ZNF254, ARHGAP5,
ZBTB41, DDX6, FGD4, ZMYM2, TIA1, CREBRF, PLCG2, ZNF322, ZNF107, TC2N, GTF2I, ZC3H11A, PATJ, ZNF644, PPP1R9A, MAN1A2, VPS13C, KANSL1L, TBL1XR1, KLHL24, VCPIP1, GPBP1L1, ADNP, ALG10B, ZKSCAN8,
ZNF808, AP000769.1, ATM, REST, ZNF800, ERBB4, SYNE2, SSR1, CLOCK, PNRC1, INO80D, BICRAL, UBR2, ZBTB10, WDR48, RBM12B, SMAD2, ZNF678, ZNF84, ATOSA, KMT2C, PPM1A, RO60, PLXDC2, ZNF250,
RIF1, ZNF24, ESR1, RAB22A, TMEM260, ZYG11B, DENND11, SCAI, THADA, SF3B1, UBN2, CAPN7, PBRM1, ZNF737, FNBP1L, RNF152, ZNF626, PHC3, LRBA, BMPR2, ZFX, OXR1, SP3, FEM1B, EXOC4,
MAP3K1, EIF2AK2, AKAP9, PBX1, THUMPD1, ZNF493, ZBED6, MGA, HIPK3, KIDINS220, SPG11, EPM2AIP1, EFCAB14, MOB1A, FNIP1, ZNF709, FRMD4B, RBM39, MORC3, BEND7, GLRX5, KRIT1, UBXN2B, CHL1, EXOC1,
ZNF451, SH3YL1, DENND1B, DDX17, RASSF9, KCTD12, MKLN1, ZNF181, ELF2, PPP4R3B, KDM6A, ZNF623, MYO9A, USP34, XIAP, MIA3, PIAS2, DOP1A, GOLM2, SLC30A6, MAP9, FBXL4, VPS13D, SKIL, TMEM106B,
MYO5C, CGGBP1, FAM8A1, PRKCI, IQGAP1, ZNF252P, ZNF664, TM9SF2, NIPBL, CARF, TCP11L2, PIK3CA, FAM135A, ZNF564, CEP68, PUM2, DYRK2, LPP, ZNF37A, ASH1L, SPAST, BAZ2B, APPL1, HAPSTR1, ZNF681,
ZNF721, ARHGAP12, SUCO, UBE3A, DSG2, LIFR, NAALADL2, USP54, RLIM, PEX1, SCAF11, SOS1, PPP4R2, TRIM38, AHNAK, PARP8, AC003989.3, DCUN1D1, HIVEP1, ZNF443, MON2, USP6NL, ASXL2, RBBP4, THNSL1,
ZBTB1, ADD3, ZKSCAN1, ZBTB37, PREPL, HBP1, DMXL1, KDM5B, PHF20L1, ZNF260, PLEKHG1, TTC3, STAG2, STEAP2, ZNF43, PUM1, CCNT2, RBAK, ZNF525, ZNF208, ITM2B, RALGAPA1, PTPN4, RP11-277I20.2, ZNF543,
GOLGB1, CTD-2245F17.3, ARID4B, KDM3B, LGR5, PDIK1L, ARID2, RALGAPB, ITGB8, SESN3, SCAF8, ATL2, PARP14, MGAT4A, ICE1, ZNF93, RP11-301M17.2, EDEM3, MTND2P2, UBXN10, NPAT, LMBRD2, CTD-2553L13.7, N4BP2, SNX13,
KDM7A, NDUFB4P6, ZMYM6, SETX, BMPR1A, NUDT3, AP001052.1, STON2, CRNKL1, ADGRA3, KIAA0232, ZNF160, MTND5P26, AHR, ZNF708, DPY19L4, BTN3A1, RPL7L1P2, OMA1, BRWD1, RP11-311B14.1, ERBB3, ZNF836, GABPA, NR1D2,
RAB11FIP2, CCNG2, SIX4, HSPE1P13, FHIP2A, SINHCAF, FRS2, FBXO21, XPO1, ZBTB33, FZD3, ZNF441, TRMT1L, RIMBP3C, TXNIP, DENND4C, BNIP3P40, CP, ZNF528, TNKS, NCKAP1, PTH2R, SLC35A3, CTNND1, MACF1

Transcription factor: ZNF33A (zinc finger protein 33A)
